Organism: Homo sapiens
Source: Probes & Drugs

Targets (7):
- ALDH1A1 (aldehyde dehydrogenase 1 family member A1): biochemical pActivity 5.0
- ALOX15 (arachidonate 15-lipoxygenase): biochemical pActivity 5.6
- FFP: biochemical pActivity 4.6
- HPGD (15-hydroxyprostaglandin dehydrogenase): biochemical pActivity 4.8
- HSD17B10 (hydroxysteroid 17-beta dehydrogenase 10): biochemical pActivity 4.65
- KDM4E (lysine demethylase 4E): biochemical pActivity 4.45
- PHKA2 (phosphorylase kinase regulatory subunit alpha 2): biochemical pActivity 5.7

Compound: PD229255
